mRNA splicing, via endonucleolytic cleavage and ligation
Macaca mulatta, Gene Ontology annotations

Splicing of mRNA substrates via recognition of the folded RNA structure that brings the 5' and 3' splice sites into proximity and cleavage of the RNA at both the 3' and 5' splice sites by an endonucleolytic mechanism, followed by ligation of the exons.

Identifier: GO:0070054
Parent terms: is a RNA splicing, via endonucleolytic cleavage and ligation; is a mRNA processing
Aspect: biological process
Evidence codes: IEA electronic annotation

Genes annotated directly (3):
- TSLIG1 (tRNA splicing ligase complex subunit 1): involved in, IEA
- ERN1 (endoplasmic reticulum to nucleus signaling 1): involved in, IEA
- RTCB (RNA 2',3'-cyclic phosphate and 5'-OH ligase): involved in, IEA
